Organism: Saccharomyces cerevisiae S288C
Source: Saccharomyces Genome Database phenotype annotations

Genes whose perturbation gives this phenotype (1):
- SUI2 (translation initiation factor eIF2 subunit alpha): dominant negative, classical genetics, chlorpromazine induced GCN4 translation is impaired PMID:17710403

Phenotype: protein/peptide accumulation: decreased (chlorpromazine)
Parent terms: is a protein/peptide accumulation: decreased
